GO term: vasculature development
Species: Gallus gallus
Database: Gene Ontology annotations
Description: The process whose specific outcome is the progression of the vasculature over time, from its formation to the mature structure. The vasculature is an interconnected tubular multi-tissue structure that contains fluid that is actively transported around the organism.
Identifier: GO:0001944
Parent terms: is a system development; is a animal gross anatomical part developmental process; part of circulatory system development
Child terms with annotated genes: blood vessel development (179); lymph vessel development (12); vascular associated smooth muscle cell differentiation (5); lung vasculature development (7); retina vasculature development in camera-type eye (6); cerebellum vasculature development (1); renal system vasculature development (11)
Aspect: biological process
Evidence codes: IEA electronic annotation; ISS sequence or structural similarity

Genes annotated directly (2):
- STK11 (serine/threonine kinase 11): involved in, IEA; ISS
- TCF21 (transcription factor 21): involved in, ISS

Genes annotated directly: involved in, IEA (4):
BLOC1S6 BMPR2 EDN2 UNC13D

Further genes annotated to more specific terms (185):
A0A1D5PL70, A0A8V0XN14, A0A8V0XX09, A0A8V0XY91, A0A8V0ZHG0, A0A8V0ZI40, ACKR3, ACTA2, ACVRL1, ADGRA2, ADGRG1, AGGF1, AMOT, AMOTL1, AMOTL2, ANGPT1, ANGPT2, ANGPTL3, APOA1BP, APOLD1, AQP1, ATP5B, ATVR1, BMP2, BMP4,
BMPR1A, BVES, C1GALT1, CCBE1, CCM2, CCM2L, CCN3, CD34, CD93, CDH5, CFC1, CHRD, CLEC14A, COL18A1, COL1A1, COL1A2, COL4A1, CYP1B1, DLL1, DLL4, E2F7, E2F8, EFNB2, EGF, EGR3,
EHD4, EIF2AK3, EMID1, ENG, EPGN, EPHB1, EPHB2, EPHB3, ETS2, FBN1, FGFR2, FLT1, FLT4, FOXN1, FZD4, GATA2, GATA6, GDF2, GJA5, GLMN, GNAI2, GPLD1, GPR15, GREM1, HAS2,
HES1, HEY1, HOXA1, HOXA3, HOXB13, HOXB3, HPSE, IGFBP7, IL8L2, ITGA2B, ITGAV, ITGB1, ITGB1BP1, JAG1, JAM3, JMJD6, KDR, LAMA1, LAMA4, LEPR, LGALS8, LOC100859272, LOC101748577, LOC107051159, LOX,
LOXL2, LRP2, LRP5, MED1, MEIS1, MICALL1, MINAR2, MMRN2, MYH9, MYLK, NGFR, NKX3-1, NOG, NOTCH1, NOTCH2, NOX1, NPPC, NPR2, NR2F2, NR4A1, NRCAM, NRP1, NRP2, NRXN1, NRXN3,
OSR1, OTU, PACSIN2, PANK2, PARVA, PAX6, PAXIP1, PDGFRB, PECAM1, PGF, PKNOX1, PLXND1, PRCP, PRKX, PROX1, PTEN, PTK2, PTK2B, PTPN14, PTPRB, QKI, RAPGEF2, RBPJ, RECK, RNASE6,
RNF213, ROBO1, RSFR, RSPO3, S1PR1, SAT1, SCG2, SEMA3C, SEMA3E, SERPINF2, SFRP2, SIRT1, SLC31A1, SLIT2, SNED1, SOX17, SPRED1, SRF, STRA6, SVEP1, SYK, TBX2, TBX20, TCF7L2, TEK,
TGFB2, TGFBI, THBS1, THY1, TIE1, TMEM201, VEGFA, VEGFC, VEGFRKDRL, YWHAZ
